Organism: Bos taurus
Source: Gene Ontology annotations
Aspect: biological process
Evidence codes: IEA electronic annotation; ISS sequence or structural similarity

Genes annotated directly (2):
- PTN (pleiotrophin): involved in, ISS
- ZNF365 (zinc finger protein 365): involved in, IEA

Further genes annotated to more specific terms (1):
TAOK2

GO term: dendrite arborization
The process in which the anatomical structures of a dendritic tree are generated and organized into dendritic branches.
Identifier: GO:0140059
Parent terms: is a dendrite morphogenesis; is a neuron projection arborization
Child terms with annotated genes: basal dendrite arborization (1)
